# thiothixene

Organism: Homo sapiens
Source: Probes & Drugs

Targets (19):
- ADRA2B (adrenoceptor alpha 2B): biochemical pActivity 7.3
- ADRA1A (adrenoceptor alpha 1A): biochemical pActivity 7.96
- HTR2A (5-hydroxytryptamine receptor 2A): biochemical pActivity 7.3
- HTR1A (5-hydroxytryptamine receptor 1A): biochemical pActivity 6.39
- DRD3 (dopamine receptor D3): biochemical pActivity 9.41
- HTR7 (5-hydroxytryptamine receptor 7): biochemical pActivity 7.81
- HRH1 (histamine receptor H1): biochemical pActivity 8.3
- ADRA2C (adrenoceptor alpha 2C): biochemical pActivity 7.28
- DRD2 (dopamine receptor D2): biochemical pActivity 9.52
- CHRM4 (cholinergic receptor muscarinic 4): biochemical pActivity 5.81
- DRD4 (dopamine receptor D4): biochemical pActivity 6.39
- CHRM3 (cholinergic receptor muscarinic 3): biochemical pActivity 5.8
- ADRA2A (adrenoceptor alpha 2A): biochemical pActivity 6.7
- HTR2C (5-hydroxytryptamine receptor 2C): biochemical pActivity 5.88
- CHRM2 (cholinergic receptor muscarinic 2): biochemical pActivity 5.54
- HTR6 (5-hydroxytryptamine receptor 6): biochemical pActivity 6.58
- CHRM5 (cholinergic receptor muscarinic 5): biochemical pActivity 5.37
- DRD1 (dopamine receptor D1): biochemical pActivity 6.27
- CHRM1 (cholinergic receptor muscarinic 1): biochemical pActivity 5.59
